U1 snRNP
Xenopus laevis, Gene Ontology annotations

A ribonucleoprotein complex that contains small nuclear RNA U1, a heptameric ring of Sm proteins, as well as several proteins that are unique to the U1 snRNP, most of which remain associated with the U1 snRNA both while the U1 snRNP is free or assembled into a series of spliceosomal complexes.

Identifier: GO:0005685
Synonyms: snRNP U1
Parent terms: is a spliceosomal snRNP complex
Aspect: cellular component
Evidence codes: IEA electronic annotation; ISS sequence or structural similarity

Genes annotated directly (5):
- snrpd3.L (small nuclear ribonucleoprotein D3 polypeptide L homeolog): part of, ISS
- snrpc.S (small nuclear ribonucleoprotein polypeptide C S homeolog): part of, IEA; ISS
- snrpa.S (small nuclear ribonucleoprotein polypeptide A S homeolog): part of, ISS
- snrpf.S (small nuclear ribonucleoprotein polypeptide F S homeolog): part of, ISS; IEA
- snrnp70.L (small nuclear ribonucleoprotein, U1 70kDa subunit L homeolog): part of, ISS

Genes annotated directly: part of, IEA (7):
- luc7l.L (LUC7-like L homeolog)
- luc7l.S (LUC7-like S homeolog)
- luc7l2.S (LUC7-like 2 pre-mRNA splicing factor S homeolog)
- luc7l3.L (LUC7-like 3 pre-mRNA splicing factor L homeolog)
- luc7l3.S (LUC7-like 3 pre-mRNA splicing factor S homeolog)
- snrpe.L (small nuclear ribonucleoprotein polypeptide E L homeolog)
- snrpe.S (small nuclear ribonucleoprotein polypeptide E S homeolog)
